Signature: StemCell_Moreno05_297genes
Species: Homo sapiens
Database: GeneSigDB
Description: Supplementary Table 2:  Genes With Significant Changes between Non-functional Pitutiary Adenomas and Normal Pituitary Tissues
Tissue: Stem Cell
Study organism: Human
Platform: affy_HG-U95Av2
Source paper: PMID 16288009, SuppTable21

Genes (268):
VCAN HBD ZFP36 PTPRC MYO10 SMPDL3A GTF3A IFI44 CGA JUNB CABP1 GATA3 GADD45B IMPA2 SYT17 FUT9 FRMD4B RGS2 SIK1 TSPO ABLIM3 CDK18 CD99 ITM2A SH3GL3
AP3B1 ATP1B2 GAL PRDX4 ATP2A2 ANGPT1 LHB BCL2 THBS2 MSN DPYSL3 DEPDC5 SMARCD3 ZFP36L1 SEC61G ID2 NCDN NFIL3 FILIP1L MFAP3L GAS1 CKB ABCA2 LOXL1 ETV5
MAZ ATP1B3 AJAP1 NEUROD1 CDR2 FOLR1 SLC39A8 CYFIP2 COLGALT2 FAM114A1 ITPR2 NLGN1 SORL1 RPLP0 CCL2 LRRN3 DAP OLFM1 GATA2 CX3CL1 RUNDC3B NOTCH3 BTG2 PCMT1 TLN1
HIP1R AMIGO2 PIK3C2B ZFP36L2 NR4A1 RRBP1 PLA2G4C POMC PAK5 CEBPD SPOCK3 MYH11 ANO3 PMAIP1 ID3 ATP8A1 RPS19 IDH1 EZR DCX PLA2G1B F3 NBEAL1 AGR2 PITX1
NFASC ADM ETV1 CLGN NPAS2 CGB7 GLCE INPP5F BNIP3 DCLK1 GAS2L1 FOXO1 SLC12A5 BSCL2 PTN LYZ MAOB LMO4 SYNGR1 FOS H2AC19 CNN3 DLG5 ENOSF1 NNAT
BRINP3 ADCY1 HTATSF1 CSH1 ARID5B TLE2 COL2A1 CYB5R1 DUSP4 PBX3 ID1 CALM1 UPK3BL1 ASTN2 PLAGL1 CSPG5 KLK11 CYP11A1 ATP2B1 RCAN2 NACAD SFRP1 GPC4 SLC39A7 KCNK3
IQCK CXCR4 TCFL5 IGSF1 TMT1A IDI1 TRIM16L HEBP2 NR4A2 CLDN3 SERP1 CTSV CRABP1 SLC22A4 TM7SF2 HES1 EPS8 SNCB SREBF1 RLIG1 GNB3 AMOT DOCK3 CLIP3 PON3
DHRS2 LITAF CNIH1 RGS16 RARRES2 CLCNKA PRL BBOX1 RGS5 MAP1B LRIG1 CALD1 CADM3 ALDH2 PITX2 KIF5C CREM THBS4 ZNF804A SELL EPHB6 ADGRB2 SNAPC1 SORBS2 H2BC21
FBN1 FASN ID4 WEE1 SAT1 ALDH1A2 ADAM23 SLC23A2 DDIT4 SLC8A2 NECTIN3 FAIM2 P4HB ENO2 LGALS3 FGFR1 KCNJ6 SEC22B DLK1 BHLHE40 CD55 BLM CREB3L2 SIX3 IER2
TMSB10 POR CD200 IGFBP3 COL4A5 RCAN1 UBE2E3 ASCL1 NBL1 FADS2 KIAA1549L NPTX2 ODC1 PTPRK STC1 MTHFD2 SEZ6L FAM171A1 GH1 GP1BB MLLT11 TMEM158 EOLA2 KDELR3 VSNL1
ADAM22 ANXA2 TIAM1 RPL4 HLF GH2 KCNA5 CRYAB HSPA2 EFNB3 SEMA5A CEL CCDC69 CDH2 ADGRL3 DNM3 MEG3 ALDH1A1
